GO term: [acyl-carrier-protein] S-malonyltransferase activity
Species: Schizosaccharomyces pombe
Database: Gene Ontology annotations
Description: Catalysis of the reaction: malonyl-CoA + [acyl-carrier protein] = CoA + malonyl-[acyl-carrier protein].
Identifier: GO:0004314
Synonyms: [acyl-carrier protein] S-malonyltransferase activity; ACP S-malonyltransferase activity
Parent terms: is a S-malonyltransferase activity
Aspect: molecular function
Evidence codes: IBA biological aspect of ancestor; IEA electronic annotation; ISO sequence orthology

Genes annotated directly (2):
- mct1 (S-malonyltransferase Mct1): enables, IEA; IBA
- fas1 (fatty acid synthase beta subunit Fas1): enables, IEA; ISO
